Organism: Candida dubliniensis CD36
Source: Gene Ontology annotations
Aspect: biological process
Evidence codes: IEA electronic annotation

Genes annotated directly (1):
- CD36_11480 (putative alanine--tRNA ligase): acts upstream of or within, IEA

GO term: alanyl-tRNA aminoacylation
The process of coupling alanine to alanyl-tRNA, catalyzed by alanyl-tRNA synthetase. The alanyl-tRNA synthetase is a class-II synthetases. The activated amino acid is transferred to the 3'-OH group of an alanine accetping tRNA.
Identifier: GO:0006419
Parent terms: is a tRNA aminoacylation for protein translation
